# Irf8 (interferon regulatory factor 8) (part 4 of 5)

Organism: Mus musculus
Source: UniBind robust binding sites
Method: ChIP-seq peaks with a well-placed motif match, within 1000 bases of a transcription start site; from most of the collection's experiments

Genes with a site, most supported first, continued:
Rheb, 2900005J15Rik, Ost4, Cad, Gm43811, Gm43312, Depdc5, Gm43851, Fam193a, Gm42867, Msantd1, Grpel1, 2210406O10Rik, Ncapg, 1600023N17Rik, Sepsecs, Smim20, 5830416I19Rik, C030018K13Rik, Tec, Ociad1, Srp72, ENSMUSG00000106783, Polr2b, Noa1,
Gm34648, Cenpc1, Ythdc1, Gm9958, Cxcl2, Gm19619, Sdad1, Sowahb, Hpse, Gm26519, ENSMUSG00000106438, Zfp326, Tgfbr3, Btbd8, Gm43593, Pole, Coro1c, Gm17833, Gm57857, 2210016L21Rik, Mlec, Srsf9, Bicdl1, Cit, ENSMUSG00000086047,
Taok3, Mapkapk5, Adam1a, Gm42878, Acad10, Brap, Rnf34, Mlxip, Gm15747, Abcb9, Gm32585, Gm43752, Slc15a4, Gm43474, Stx2, Chchd2l2, Vkorc1l1, Crcp, Asl, Tmem248, Gm6598, Tyw1, Gm15627, Gtf2ird2, Eif4h,
Pom121, Ccl24, Rhbdd2, Tmem120a, 4933404O12Rik, Gm43012, Actl6b, Ppp1r35, Mepce, Zcwpw1, Adap1, Mafk, Psmg3, Gm26938, Card11, Ap5z1, Zdhhc4, ENSMUSG00000089889, Rac1, Cyth3, Usp42, Lmtk2, Mir7039, Zfp655, Lnx2,
Hmgb1, Brca2, Slc25a13, Rpa3, Umad1, Gm45062, Coxfa4, Tfec, ENSMUSG00000085264, St7, Gm42852, Lsm8, ENSMUSG00000106874, Slc13a1, Wasl, Zfp800, Rbm28, Garin1b, Atp6v1f, Ahcyl2, ENSMUSG00000082036, Nrf1, Zc3hc1, Gm13844, Akr1b10,
Cyren, Stmp1, Luc7l2, Trbv1, Gm38276, Trbv2, Trbv3, Gm5990, Zfp398, Tmem176b, Gsdme, Spmip4, Gm32479, Prr15, Gars1, Lsm5, Mad2l1, E230016M11Rik, Igkc, Kdm3a, Polr1a, Ptcd3, Rnf181, Particl, Hk2,
Aup1, Htra2, Mrpl53, ENSMUSG00000087578, Actg2, Gm10445, Alms1, Dusp11, 4930553P18Rik, Snrpg, Gm28720, Gm43936, Anxa4, Aplf, E230015B07Rik, Mcm2, ENSMUSG00000093052, Tmem43, Chchd4, Nr2c2, Gm20705, Gm44104, Gm44045, Setmar, Setd5,
Gt(ROSA)26Sor, Gm43935, Ogg1, Gm15492, Gm26982, Rpl32, Snora7a, ENSMUSG00000092625, Gm44076, Zfp239, Adipor2, Slc6a12, M6pr, Phc1, Aicda, Slc2a3, Gm5316, Eno2, Ptms, Mlf2, Mrpl51, Ncapd2, ENSMUSG00000101191, Klrb1a, ENSMUSG00000037827,
Klrb1c, Gm15987, ENSMUSG00000098359, ENSMUSG00000079295, Klre1, Klrd1, Klra17, Magohb, Gm44958, Dusp16, Gpr19, 2810454H06Rik, H2aj, ENSMUSG00000105415, Mgst1, Aebp2, Ppfibp1, Klhl42, Sinhcaf, Pirb, Pira2-ps1, ENSMUSG00000083309, Shisa7, Ssc5d, Rasl2-9,
Zfp787, Gm45841, Gm36371, Gm20715, Zfp606, Zfp446, Chmp2a, Ccdc9, Hif3a, Sympk, Foxa3, Qpctl, Snrpd2, Eml2, Mir330, Trappc6a, Bloc1s3, Gemin7, Apoe, Tomm40, Gm44660, Irgq, Gm53033, Gm4598, Atp1a3,
Gsk3a, Itpkc, Akt2, Zfp60, Zfp59, Zfp607a, Zfp850, Eid2b, Plekhg2, Samd4b, Sipa1l3, Gm26920, Zfp566, Wdr62, Tmem147, Tmem147os, Gapdhs, Gm29439, Uba2, Lsm14a, Cep89, Faap24, AI987944, Gm17102, Zfp715,
Siglecf, Etfb, Etfbl, Zfp719, Ctu1, Klk1b27, Atf5, ENSMUSG00000074141, Nup62, Pnkp, Prr12, Pih1d1, Aldh16a1, ENSMUSG00000084519, Nucb1, ENSMUSG00000003271, ENSMUSG00000109602, ENSMUSG00000108950, Prmt3, Gm17907, Herc2, Gm34121, Peg12, Lins1, ENSMUSG00000109329,
Klhl25, Det1, ENSMUSG00000108791, Arpin, Hddc3, 3110040N11Rik, Gm45016, Tmc3, Il16, Abhd17c, ENSMUSG00000097016, Gm44995, Tmem126b, Rab30, Usp35, Kctd21, Rsf1, Aamdc, Myo7a, Tsku, Thap12, ENSMUSG00000086477, Uvrag, Gm45185, Mogat2,
Rnf169, P4ha3, Plekhb1, Fchsd2, Gm20476, Arap1, ENSMUSG00000110195, ENSMUSG00000110301, Nup98, Stim1, Smpd1, Ilk, Rpl27a, Snora3, Akip1, Ctr9, Copb1, Nucb2, Thumpd1, Scnn1b, Lcmt1, Nsmce1, Gm44703, Taok2, Dctpp1,
Zfp768, Prr14, Kat8, Sec23ip, Gm44672, Gm4275, Uros, Bccip, 1700120G07Rik, Ptpre, Bnip3, Gm16201, Echs1, Tspan4, Mrpl23, Tspan32os, Gm23297, Nadsyn1, Stxbp2, ENSMUSG00000089956, ENSMUSG00000095600, Gm44960, Gm6426, ENSMUSG00000085573, F10,
Champ1, Vps36, Plat, Gm45555, Gm45412, Letm2, ENSMUSG00000043794, Gm45411, Plpbp, ENSMUSG00000091154, Dctn6, Prag1, Vps37a, Cnot7, Slc7a2, ENSMUSG00000085672, Cfap97, Gm45479, E030037K01Rik, Aga, Hand2os1, Hmgb2, Clcn3, ENSMUSG00000045746, Gm32568,
Zfp930, Zfp868, Nr2c2ap, Homer3, Ell, Arrdc2, Use1, Babam1, Ushbp1, Mrpl34, B3gnt3, Zfp709, Eps15l1, Gm45779, Slc35e1, Nwd1, Mir28b, Rbmxl1, Noazfp, Adgrl1, Zswim4, Yju2b, Syce2, Trir, Wdr83,
Wdr83os, Vps35, Tent4b, Gm6658, Ciapin1, Coq9, Cmtm4, Ctcf, Pard6a, Acd, Tsnaxip1, Slc7a6os, Prmt7, Smpd3, Sntb2, Gm16208, Terf2, Mir7075, Wwp2, Dhodh, Wdr59, Zfp1, Nudt7, Plcg2, Klhl36,
Zdhhc7, A130014A01Rik, Gse1, Map1lc3b, Cdt1, Trappc2l, Galns, Spg7, Taf5l, Tsnax, Sipa1l2, Rbm34, Msantd4, Dcun1d5, Dync2h1, Tmem123, Birc2, Maml2, Taf1d, Angptl6, ENSMUSG00000086016, Cdc37, Kri1, Qtrt1, Gm16853,
Dnm2, Dock6, Matcap2, ENSMUSG00000111673, Aplp2, Gm31408, Ets1, Siae, Spa17, Gramd1b, Tbcel, Arhgef12, H2ax, ENSMUSG00000105072, Gm48853, Arcn1, Ift46, ENSMUSG00000111082, Mpzl3, Gm48840, Scn2b, Fxyd6, Pafah1b2, Gm5617, Rbm7,
Sdhd, Timm8b, Sik2, Zc3h12c, Cul5, Gm16124, Idh3a, Cox5a, Csk, Gramd2a, Rplp1, Calml4, 2300009A05Rik, Gm16759, Aagab, Rab11a, Clpx, Csnk1g1, Herc1, Lactb, Anxa2, Zfp280d, Gm27253, Gm48677, Eef1a1,
Hmgn3, Gm29054, Tent5a, Syncrip, Atr, 1700065D16Rik, Gk5, C430002N11Rik, Slc25a36, Nmnat3, Esyt3, Gm28586, Cdv3, Rbm15b, Gm16343, Lsmem2, Rbm6, Rhoa, Tcta, Gpx1, Gm37401, Mir425, Ccdc51, Tma7, Map4,
Dhx30, Ccdc12, Gpd1l, Ctdspl, Acaa1a, Slc22a14, Exog, 4930516B21Rik, Csrnp1, ENSMUSG00000111639, Cx3cr1, ENSMUSG00000111792, Rpsa, ENSMUSG00000064397, Gm47066, Ulk4, ENSMUSG00000110863, Gm47122, Zkscan7, Gm23323, Ccr9, Slc6a20a, Gm17200, Ccr5, Usp27x,
Gm14379, Plp2, Wdr45, Gm45208, Pqbp1, Timm17b, Wdr13, Ebp, Zfp300, Pgrmc1, Septin6, Nkap, Cul4b, Mcts1, Utp14a, Elf4, Rap2c, Xlr, Slc9a6, Cd99l2, Gm23615, Pdzd4, Rpl10, Ikbkg, Fam3a,
Vbp1, ENSMUSG00000083587, Gm14761, Klhl15, Ophn1, Slc7a3, Taf1, Ogt, Zcchc13, 5530601H04Rik, Atrx, Pgk1, Gm9200, ENSMUSG00000082939, Gm14882, Timm8a1, Zmat1, Tmsb15l, Tmsb15b1, Rbm41, Ammecr1, Pak3, Gm8202, Sh3kbp1, Ap1s2,
Gm15227, Tceanc, Gm15232, Msl3, Mrpl15, Pcmtd1, ENSMUSG00000097797, Rrs1, Cops5, Cspp1, Arfgef1, Lactb2, Gm26273, Rdh10, Gm28095, Stau2, Mcm3, Gm20587, Gm38224, Lmbrd1, Ptp4a1, ENSMUSG00000099796, ENSMUSG00000101223, Gm37127, Fam168b,
Plekhb2, Hs6st1, Lman2l, ENSMUSG00000102231, Eif5b, Txndc9, Rev1, Il1r1, Gm17970, Il18r1, Gm23126, Nck2, ENSMUSG00000100701, ENSMUSG00000084817, Gm8326, Slc39a10, Gm17767, Myo1b, Stat4, Mstn, Osgepl1, Gm18800, Asnsd1, Gm28551, Asdurf,
Stk17b, Mir7681, Ankrd44, Plcl1, Satb2, Orc2, Gm15834, Gm37760, Nop58, Bmpr2, Fam117b, Gm18829, Ica1l, Nbeal1, Cyp20a1, Abi2, ENSMUSG00000086721, Creb1, Rpl10a-ps1, Kansl1l, Myl1, ENSMUSG00000094655, ENSMUSG00000094050, Tmem169, Pecr,
Rufy4, Gm29358, Slc11a1, Cnot9, Usp37, Rnf25, Stk36, Prkag3, ENSMUSG00000099204, Acsl3, Utp14b, Gm29125, Agfg1, ENSMUSG00000093782, Gm47969, Pid1, Gm37925, ENSMUSG00000101751, Mir8096, Gm28884, Gm28100, Spata3, Gm28627, Nucleolin, ENSMUSG00000073627,
ENSMUSG00000101328, Dis3l2, Efhd1os, Gigyf2, Dgkd, Gm19582, ENSMUSG00000103996, Ugt1a6b, Gm15370, Ugt1a6a, Arl4c, Cops8, Ift54, Hdac4, Pask, Ppp1r7, Stk25, Gm28536, Dtymk, Fam174a, Macir, Pam, Gm29460, Serpinb8, Tsn,
Gm27184, Tmem185b, Ptpn4, Tmem177, Cxcr4, Cd55, ENSMUSG00000085526, Gm37084, Eif2d, Ikbke, Rab7b, Nucks1, Slc45a3, Gm29103, Elk4, Dstyk, Atp2b4, Kdm5b, Ptpn7, Arl8a, Shisa4, Phlda3, Gm37759, ENSMUSG00000103594, Camsap2,
Zfp281, Platr23, Gm4258, Gm28501, Nek7, Lhx9, ENSMUSG00000103850, Zbtb41, Aspm, Rgs2, Gm7266, Gm29022, Rnf2, ENSMUSG00000103238, Niban1, Gm15479, Npl, Abl2, Ralgps2, ENSMUSG00000101905, Sec16b, 4930523C07Rik, ENSMUSG00000104111, ENSMUSG00000102817, Gm19057,
Gm37638, Dnm3os, Sell, F5, Slc19a2, Ccdc181, Gm32569, Gm26665, Hsd17b7, 3110045C21Rik, Uhmk1, 4930500M09Rik, Gm26110, Cfap126, Apoa2, Gm37097, Nectin4, Gm37010, Pex19, Gm37145, 4933439K11Rik, Vsig8, Gm2710, Ifi208, Ifi202b,
Or10aa3, Akt3, ENSMUSG00000102432, Gm37306, Spmip3, Hnrnpu, Ahctf1, ENSMUSG00000073486, Coq8a, Gm31728, Gm37267, Parp1, Acbd3, Pycr2, Tmem63a, Wdr26, Lbr, Srp9, ENSMUSG00000102234, Gm37542, Disp1, Rpl21-ps1, Gm38358, Mtarc1, Rab3gap2,
Bpnt1, ENSMUSG00000089363, Tatdn3, Nsl1, Gm38161, Gm37168, Ints7, Dtl, 1700034H15Rik, ENSMUSG00000094131, Gm37103, A330023F24Rik, Gm16897, ENSMUSG00000103867, Cd46, Cr1l, Cr2, H60c, ENSMUSG00000082247, Zbtb2, Oprm1, Ppil4, Zc3h12d, Gm48743, Stxbp5,
ENSMUSG00000112146, Gm15568, Fbxo30, ENSMUSG00000097007, Phactr2, Hivep2, Gm10335, Heca, Nhsl1, Gm48563, ENSMUSG00000110958, Pex7, Hbs1l, Raet1e, H60b, L3mbtl3, Gm49353, Echdc1, ENSMUSG00000110830, Cenpw, Hey2, ENSMUSG00000084649, Sult3a2, Gm48045, Gm18252,
Rev3l, Slc60a2b, ENSMUSG00000097890, Rpf2, Wasf1, Cdc40, Zbtb24, Mical1, ENSMUSG00000090708, ENSMUSG00000111131, Sesn1, Snx3, Ostm1, Sec63, Scml4, Gm48671, Bend3, Mtres1, ENSMUSG00000111377, Gm35028, Popdc1, ENSMUSG00000112766, Asf1a, Mcm9, Man1a,
Gm16998, Serinc1, LOC100504180, P4ha1, Mcu, ENSMUSG00000071280, Micu1, Anapc16, Ascc1, Spock2, Slc29a3, Unc5b, Gm48074, Srgn, Kifbp, ENSMUSG00000105203, Ccar1, Rufy2, Mypn, Sirt1, Reep3, Nrbf2, Gm47516, Ado, Arid5b,
Cabcoco1, Tmem26, Rhobtb1, A930033H14Rik, Gm40685, ENSMUSG00000089835, Ipmk, Mif, Gm2628, Dip2a, Pcnt, Lss, Pcbp3, Pofut2, Gm10941, Adarb1, Pttg1ip, Gm49325, Ube2g2, Krtap10-26, Krtap10-25, Trpm2, Pfkl, Gatd3a, Pwp2,
Trappc10, Hacl2, Tpgs1, Gm25794, Rnf126, Elane, ENSMUSG00000111897, Wdr18, ENSMUSG00000095615, Stk11, Atp5f1d, Dazap1, Tcf3, Klf16, Csnk1g2, Izumo4, Oaz1, Gng7, Slc39a3, Map2k2, Zbtb7a, Pias4, Tjp3, Cactin, Tbxa2r,
Dohh, Gm4924, Uqcc6, Txnrd1, Gm38560, Eid3, Gm40723, Appl2, Gm25657, Cry1, Gm38575, Abtb3, Prdm4, ENSMUSG00000112613, Bpifc, ENSMUSG00000056366, Washc3, Dram1, Gnptab, Chpt1, Gm48087, Tmpo, Nedd1, Cdk17, Mir1931,
4933408J17Rik, Metap2, Fgd6, Vezt, Gm49628, Socs2, 5730420D15Rik, Nudt4, ENSMUSG00000094249, Mir3966, Poc1b, ENSMUSG00000055108, Gm34574, Gm48884, Dusp6, Gm34921, ENSMUSG00000096586, Cep290, Tmtc3, Lrriq1, Tmtc2, ENSMUSG00000093762, Gm22186, ENSMUSG00000088553, ENSMUSG00000112246,
Nap1l1, Phlda1, Gm19005, ENSMUSG00000112722, Rab21, ENSMUSG00000112301, Tmem19, Frs2, Yeats4, Gm48772, Saxo6, ENSMUSG00000112029, Gm4065, Gm33677, Cand1, Helb, Irak3, Llph, Gm48118, Mir763, Wif1, ENSMUSG00000111926, Mirlet7i, ENSMUSG00000112237, Mon2,
Mir546, Avil, Tsfm, Mettl1, Eef1akmt3, Mbd6, ENSMUSG00000092593, Ddit3, ENSMUSG00000092384, LOC139637967, Nab2, ENSMUSG00000087163, Atp5f1b, Snord59a, Pan2, Cnpy2, Cs, Smarcc2, Mir8105, Gm29585, Rpl41, Pa2g4, Erbb3, Gm9182, Suox,
Drg1, ENSMUSG00000084211, Gm11951, ENSMUSG00000098503, ENSMUSG00000098948, Osm, Ap1b1, ENSMUSG00000118486, Mrps24, Ogdh, Ppia, H2az2, ENSMUSG00000086839, Purb, Myo1g, Tbrg4, Gm11979, Ikzf1, ENSMUSG00000085652, Egfr, Pno1, Dnaaf10, Slc1a4, Sertad2, Peli1,
Gm23582, Wdpcp, Mdh1, Ehbp1, Tmem17, Gm12052, Gm12053, ENSMUSG00000077621, ENSMUSG00000092626, Usp34, Mir6372, ENSMUSG00000068314, Rpsa-ps5, Ccdc88a, Acyp2, Asb3, Erlec1, Chac2, Mpg, Pank3, Il12b, Rnf145, 4930597A21Rik, 9930111J21Rik2, Cnot6,
ENSMUSG00000092894, Tbc1d9b, Mrnip, Gm26542, Ltc4s, Maml1, Hnrnph1, Zfp2, Clk4, Msantd5l, Rmnd5b, Ube2b, Gm12204, Cdkl3, Ppp2ca, ENSMUSG00000093006, Skp1, Gm12207, 9530068E07Rik, Aff4, Sowaha, ENSMUSG00000054450, Slc22a5, Lyrm7, Hint1,
Tnip1, Slc36a1os, Slc36a1, Larp1, Gm12246, 2810021J22Rik, Rnf187, H2bc27, Trim17, H2ac25, H2bc26, ENSMUSG00000106175, Zkscan17, 4933439C10Rik, Nt5m, Rasd1, Pemt, Rai1, Gid4, Atpaf2, Flii, Mief2, Mir5100, Shmt1, Dhrs7b,
Natd1, Map2k3, Map2k3os, Mfap4, Ulk2, Specc1, Ncor1, Ubb, ENSMUSG00000087120, Lrrc75a, Mmgt2, Pmp22, Hs3st3b1, Hs3st3a1, Map2k4, Tmem220, ENSMUSG00000085348, Myh10, Arhgef15, Ctc1, Borcs6, ENSMUSG00000072809, Hes7, Kcnab3os, Nlgn2,
Tmem256, Bcl6b, Gm21988, Rnasek, Psmb6, Pfn1, Camta2, Kif1c, Inca1, Rabep1, Rpain, Nup88, C1qbp, Mybbp1a, Ncbp3, Tax1bp3, Emc6, Mettl16, Mnt, Tsr1, Gm28180, Hic1, ENSMUSG00000106179, Slc43a2, ENSMUSG00000085088,
Vps53, Nxn, Cpd, Taok1, Pipox, Traf4, Nek8, Tlcd1, ENSMUSG00000065676, Proca1, Bltp2, Aldoc, Pigs, Sarm1, Nlk, ENSMUSG00000080600, Wsb1, ENSMUSG00000070354, Evi2a, ENSMUSG00000084969, Suz12, Rnf135, Rhot1, 5730455P16Rik, Psmd11,
Gm48467, Ap2b1, Ccl5, Synrg, Aatf, Lhx1, Ppm1d, Bcas3os2, ENSMUSG00000069785, Ints2, Med13, ENSMUSG00000096205, ENSMUSG00000098943, ENSMUSG00000105025, ENSMUSG00000098925, ENSMUSG00000105115, Mks1, Dynll2, ENSMUSG00000018378, Nme2, Tob1, Gm11540, Gm11541, Ppp1r9b, Ngfr,
Phb1, Atp5mc1, Nfe2l1, Npepps, Gm11592, Cisd3, Pcgf2, Cacnb1, Rpl19, Ikzf3, Zpbp2, Ormdl3, Med24, Wipf2, Gm12348, Klhl11, Dnajc7, Nkiras2, Rab5c, Ghdc, Stat3, Coa3, Cntd1, Becn1, Psme3,
Aarsd1, LOC666331, Rdm1, ENSMUSG00000065767, ENSMUSG00000064702, Lsm12, Hdac5, Mir8101, Asb16, Tmub2, ENSMUSG00000081677, Gm11627, Gm11636, ENSMUSG00000086162, Eftud2, Dnaaf19, Map3k14, ENSMUSG00000078635, Arf2, Gm22000, Myl4, Mettl2, ENSMUSG00000099681, ENSMUSG00000083465, Smarcd2,
Ern1, Helz, ENSMUSG00000059706, Prkca, Prkar1a, Abca8a, Kcnj2, ENSMUSG00000087259, Sstr2, Cd300c2, Slc38a12, Kctd2, Atp5pd, Jpt1, Sumo2, Recql5, Sap30bp, Trim47, Acox1, Ten1, Prpsap1, Sphk1, Aanat, Tnrc6c, Tmc8,
Syngr2, Gm20708, Afmid, Tk1, Cbx4, Rptor, Baiap2, Gm11767, 0610009L18Rik, Nploc4, Slc25a10, P4hb, Alyref, Anapc11, Sirt7, Mir6936, Mafg, Aspscr1, Cenpx, Lrrc45, Cbr2, Fasn, Ccdc57, Csnk1d, Qtgal,
Rab10, Dtnb, Cenpo, Ptrhd1, Pfn4, Fam228b, Wdcp, Pum2, Rdh14, Cyria, ENSMUSG00000097627, Ddx1, Nbas, Trib2, ENSMUSG00000097580, Pdia6, Odc1, ENSMUSG00000113093, Hpcal1, ENSMUSG00000069755, 3110053B16Rik, Adam17, Gm49586, Gm19196, Taf1b,
Id2, Rnf144a, Mir6538, Rnaseh1, Tmem18, Dus4l, Cog5, Ccdc71l, Sypl1, 4933406C10Rik, Snx13, Gm48236, 9130015A21Rik, ENSMUSG00000114090, Tspan13, Bzw2, Ankmy2, Gm48660, Arl4a, Arl4aos, Immp2l, Pnpla8, Gm47096, Gm48182, Strn3,
Ap4s1, Hectd1, Heatr5a, Gpr33, Gm46328, Gm47553, Gm10465, Mettl28, Ralgapa1, ENSMUSG00000046747, ENSMUSG00000092949, Mbip, Mipol1, Prps1l3, Gm47617, Gemin2, Fbxo33, ENSMUSG00000113429, Gm527, Prpf39, L2hgdh, Dmac2l, Atl1, Map4k5, ENSMUSG00000089153,
Pygl, Gm48847, ENSMUSG00000112950, Frmd6, ENSMUSG00000113900, ENSMUSG00000114028, Daam1, Dhrs7l, Ppm1a, Six1, Mnat1, Prkch, Rhoj, Sgpp1, Hspa2, 4930426I24Rik, Rab15, Garin2, Vti1b, Zfyve26, Rad51b, ENSMUSG00000097729, Srsf5, ENSMUSG00000112880, Map3k9,
ENSMUSG00000113303, Dpf3, Papln, Numb, Riox1, Gm26571, ENSMUSG00000113052, Zfp410, Gm47484, Abcd4, Gm47901, Cipc, Tmed8, Samd15, ENSMUSG00000113838, Gm8634, Gm5655, Gtf2a1, Sel1l, Mir8099-2, Kcnk10, Ptpn21, ENSMUSG00000113102, 4930474N09Rik, Psmc1,
Calm1, Rps6ka5, ENSMUSG00000097160, Gm36756, Ppp4r3a, D130020L05Rik, Golga5, Lyset, Moap1, Ifi27l2a, Serpina11, Dicer1, Gm47648, Ccnk, Setd3, Yy1, Gm34220, Slc25a29, Mir345, Mir673, ENSMUSG00000113361, Hsp90aa1, Gm48405, Ankrd9, Rcor1,
Traf3, Cdc42bpb, Gm266, Trmt61a, Gm15995, Gm15996, Ppp1r13b, 5033406O09Rik, Atp5mj, Inf2, ENSMUSG00000097476, Btbd6, ENSMUSG00000103395, ENSMUSG00000103873, Ighv8-4, Ighv8-7, ENSMUSG00000104452, ENSMUSG00000094075, Esyt2, Rapgef5, Cdca7l, Sp4, Itgb8, Asb13, Akr1c13,
Klf6, Gm28465, Pitrm1, Zmynd11, Chrm3, Ero1b, B3galnt2, AW209491, Gm20043, Mplkip, Sugct, Cdk13, Stard3nl, Gm42683, Gpr141b, Or2w1, Pgbd1, ENSMUSG00000085788, Or2w6, H4c11, ENSMUSG00000085331, Gm11292, H2bc12, H2ac12, ENSMUSG00000104608,
Abt1, Btn1a1, H3c4, ENSMUSG00000105924, H1f4, H4c3, H3c3, H2ac4, H3c2, ENSMUSG00000106203, Gmnn, Acot13, Tdp2, Aldh5a1, ENSMUSG00000086448, ENSMUSG00000113216, 2610307P16Rik, Cdkal1, Uqcrfs1, A530084C06Rik, Serpinb6b, ENSMUSG00000113883, 1700011B04Rik, Cdyl, ENSMUSG00000114329,
Gm47709, Gm40916, ENSMUSG00000114800, Ssr1, ENSMUSG00000114638, Gm35160, Mir5124a, Tmem14c, Gm48570, ENSMUSG00000114585, ENSMUSG00000100071, Gm33195, Gm47523, Kif13a, ENSMUSG00000089131, ENSMUSG00000114681, Phf2, ENSMUSG00000086889, Ninj1, Bicd2, Spin1, Secisbp2, Auh, Sptlc1, Sfxn1,
Thoc3, Simc1, Cltb, Faf2, Hk3, Uimc1, Rab24, Grk6, Mir6944, Ddx41, ENSMUSG00000114633, Tmed9, Smad5, ENSMUSG00000098614, ENSMUSG00000098732, Klhl3, ENSMUSG00000021557, Naa35, Gm3325, ENSMUSG00000113495, Gm49359, Zfp934, ENSMUSG00000096098, Fbp2, ENSMUSG00000089854,
ENSMUSG00000102282, Gm47424, Hsd17b3, Gm47004, Prxl2c, ENSMUSG00000114839, Zfp708, Rsl1, Zfp458, Zfp874a, Gm38307, Gm48899, ENSMUSG00000044081, Zfp65, Krabd5, 4930525G20Rik, Clptm1l, Cep72, Pdcd6, Sdha, Ccdc127, Ftl1-ps2, Mir692-3, Gm47428, Slf1,
2210408I21Rik, 9330111N05Rik, Gm4211, Gm48549, Gm4813, Polr3g, Mblac2, ENSMUSG00000114372, Tmem161b, A230107N01Rik, Mtx3, Jmy, AW495222, Scamp1, Tbca, Polk, Cert1, Gm48133, ENSMUSG00000114689, Fcho2, Zfp366, ENSMUSG00000097828, ENSMUSG00000114282, Marveld2, Cdk7,
Cenph, Slc30a5, Gm29502, Cd180, Srek1, Nln, Shisal2b, ENSMUSG00000042590, Kif2a, 3830408C21Rik, Zswim6, ENSMUSG00000098836, ENSMUSG00000099323, Mir1904, Gpbp1, Gm15288, Setd9-ps, Map3k1, Ncf2-rs, ENSMUSG00000114656, Il6st, Gm3226, Esm1, Snx18, Itga2,
Gm18945, Nnt, ENSMUSG00000116207, Zbtb35, Gm21181, Rpp14, Cep15, Gm49355, Thoc7, Ngly1, Rarb, Gm48162, Thrb, Saysd1, Kcnk5, ENSMUSG00000114937, Zswim8, Camk2g, Gm30108, Kat6b, Gm23502, Comtd1, A430057M04Rik, ENSMUSG00000098542, Rps24,
Gm26660, Zmiz1, Slmap, Arf4, ENSMUSG00000090861, ENSMUSG00000093034, Ccdc66, Actr8, Rft1, ENSMUSG00000077797, Gm24916, Pbrm1, Gnl3, Uqcc5, Bap1, Phf7, Gm49252, Gm49196, Mapk8, Gm19129, Prxl2a, Ear1, Gm49194, Gm10371, Gm49132,
Lgals3, Gm48986, Atg14, Gm49302, Gm49307, Or11g1, Parp2, Rpph1, Zfp219, Gm49086, Gm49256, Trav9n-1, Trav10n, Trav14-3, ENSMUSG00000105090, Dad1, ENSMUSG00000105501, 4931414P19Rik, ENSMUSG00000040840, Homez, Slc22a17, ENSMUSG00000072492, Dhrs4, Dcaf11, ENSMUSG00000053588,
Emc9, Gm49299, Tgm1, Rabggta, Adcy4, Ripk3, Zmym2, Eef1akmt1, 1700039M10Rik, Zdhhc20, Kpna3, Spryd7, ENSMUSG00000102151, Msra, Mir124a-1hg, Kif13b, Gm26225, Zfp395, Ephx2, Ptk2b, Dpysl2, Gm5464, Ppp2r2a, ENSMUSG00000080432, Dock5,
Bin3, Ppp3cc, Polr3d, Mir320, Reep4, Gm4606, Rb1, Esd, Rubcnl, Zc3h13, Gm49200, Cog3, Tsc22d1, Ccdc122, Lacc1, Akap11, Mtrf1, Kbtbd7, Cnmd, Diaph3, Gm18082, Bora, Mzt1, Uchl3, ENSMUSG00000115435,
Mir5130, Kctd12, Cln5, Fbxl3, Mycbp2, Slain1, ENSMUSG00000093192, ENSMUSG00000088802, Mir17hg, ENSMUSG00000115689, Tgds, Gpr180, Abcc4, Gm22379, Ipo5, Stk24, Dock9, Ubac2, ENSMUSG00000102112, Pcca, Ccdc152, Prkaa1, ENSMUSG00000115116, Wdr70, Cplane1,
Capsl, ENSMUSG00000115151, Tars1, Sub1, Zfr, ENSMUSG00000115017, Mtmr12, Cdh10, ENSMUSG00000084873, Gm5468, Marchf6, Mtdh, ENSMUSG00000089072, Polr2k, Rnf19a, Ankrd46, Ywhaz, Gm41300, Klf10, Azin1, Gm49077, Atp6v1c1, Oxr1, ENSMUSG00000097232, Gm24751,
Trhr, Ext1, Sntb1, Zhx2, Zhx1, Gm29394, Fbxo32, Gm15943, Fam91a1, Nsmce2, Lratd2, ENSMUSG00000116498, Gm37947, Myc, Pvt1, ENSMUSG00000098998, Gsdmcl-ps, Tg, St3gal1, Gm23987, Dennd3, Arc, 9030619P08Rik, Mafa, Ccdc166,
ENSMUSG00000089396, Maf1, Gm49550, Gm49413, Slc39a4, Zftraf1, Kifc2, Gpt, Slc33a2, Zfp7, Gm49527, Rbfox2, Gm22107, Gm36738, Pick1, Gm49486, Csnk1e, Josd1, Gtpbp1, Gm16575, Sun2, Gm16576, Cbx6, Cbx7, Pdgfb,
Sgsm3, Xpnpep3, St13, Rbx1, Rangap1, Aco2, Phf5a, Srebf2, Mir33, Poldip3, Rnu12, A4galt, Arfgap3, Ttll1, ENSMUSG00000115925, Phf21b, Nup50, 5031439G07Rik, Lncppara, Cerk, ENSMUSG00000086424, Gm22818, Selenoo, Tubgcp6, Hdac10,
Abcd2, Prickle1, Pus7l, Irak4, Twf1, ENSMUSG00000097643, 4833422M21Rik, Arid2, Slc38a1, Rpap3, Slc48a1, Tmem106c, H1f7, Or11m3, Kansl2, Ccnt1, ENSMUSG00000091050, Wnt1, Tuba1b, ENSMUSG00000116223, Tuba1a, Gm49450, Kcnh3, Gm16537, ENSMUSG00000090500,
Atf1, Slc11a2, Csrnp2, Pou6f1, 1110013H19Rik, Cela1, Nr4a1, Slc61a1, Glycam1, Gm49274, Gm49275, ENSMUSG00000005983, Ift38, ENSMUSG00000103481, ENSMUSG00000085048, Tfap4, Gm15835, Nudt16l1, Gm16861, Rogdi, Glyr1, Ubn1, Nagpa, Mettl22, Usp7,
Hapstr1, Dexi, Clec16a, ENSMUSG00000087384, Prm3, 4930509G22Rik, Cpped1, Parn, A930007A09Rik, Mzt2, Cebpd, Gm49644, Ppm1f, Gm6438, Sdf2l1, Rimbp3, Lztr1, Gm18335, Gm6048, Klhl22, Hira, Mrpl40, Iglj3, Iglj3p, Iglc2,
Iglj2, Ap2m1, ENSMUSG00000116808, Psmd2, 2510009E07Rik, Gm49607, Gm15651, Rfc4, ENSMUSG00000116733, C730014E05Rik, Bcl6, Gm37419, Tprg1, Gm26569, 9030404E10Rik, Hes1, Atp13a3, Xxylt1, Pigx, Cep19, Ubxn7, Tm4sf19, Tnk2, Fyttd1, Kalrn,
Ccdc14, Hacd2, ENSMUSG00000116840, Gm26838, Kpna1, Fam162a, Mix23, Cstdc4, Cstdc6, ENSMUSG00000079595, Casr, Ildr1, Polq, Rabl3, Gtf2e1, Lrrc58, Adprh, ENSMUSG00000097576, Poglut1, Tmem39a, Arhgap31, Gm49734, Ccdc191, Qtrt2, Usf3,
Sidt1, Cd200r4, ENSMUSG00000062284, Gm16011, Gm15591, Plcxd2, Cd47, Gm29686, Cep97, Trmt10c, Nit2, ENSMUSG00000097876, Cmss1, Gm37458, Gm20942, Cldnd1, Riox2, Crybg3, Arl6, Gm25986, ENSMUSG00000093149, ENSMUSG00000116811, Gbe1, Nrip1, Usp25,
Mir99ahg, Gm37311, Btg3, 4930478L05Rik, 4930570E03Rik, App, Cct8, B130034C11Rik, Scaf4, Urb1, ENSMUSG00000083226, 4931406G06Rik, Ifnar2, Gart, Gm49722, 1700029J03Rik, Gm49618, Gm49641, Ets2, Brwd1, ENSMUSG00000117289, Prdm15, ENSMUSG00000023795, Tfb1m, 1700102H20Rik,
Zdhhc14, Snx9, Dynlt1a, Rnaset2b, Gm49721, T2, 1700010I14Rik, 4930452A19Rik, Gm49959, Acat2, Wtap, Sod2, Gpr31b, Prdm9, Chd1, ENSMUSG00000043801, Mir99b, Ppp2r1a, Gm49761, Zfp677, Zfp760, Zfp13, Hcfc1r1, Thoc6, Tnfrsf12a,
Elob, Amdhd2, Atp6v0c, Tedc2, Eci1, Pgp, Tsc2, Nthl1, Zfp598, Meiob, Hagh, Ift140, Clcn7, Tsr3, Gnptg, Ciao3, Wdr90, Pigq, Capn15, Decr2, Nme4, Axin1, Dusp1, Ergic1, Gm17382,
Cuta, Ggnbp1, Bak1, Uqcc2, Lemd2, Gm49773, Smim29, ENSMUSG00000116884, Nudt3, Gm49741, Rps10, ENSMUSG00000087387, Gm49804, Fkbp5, Brpf3, Gm49864, Mtch1, Pim1, Gm26885, Rnf8, ENSMUSG00000098374, ENSMUSG00000117376, Btbd9, Gm50240, Abcg1,
Slc37a1, ENSMUSG00000118295, Wdr4, Gm50103, Gm50108, Gm50455, U2af1, Sik1, Hsf2bp, Rrp1b, ENSMUSG00000097305, Akap8, Wiz, Pglyrp2, Zfp811, Gm26693, Zfp799, Cyp4f13, Marchf2, Cd320, ENSMUSG00000092512, AA388235, Slc39a7, Gm20427, H2-Oa,
Gm50336, H2-Ab1, H2-Eb1, ENSMUSG00000092415, ENSMUSG00000083522, Egfl8, Gm20461, Nelfe, Skic2, Cfb, C2, Gm20547, Neu1, Hspa1l, Hspa1a, Msh5, ENSMUSG00000096022, D17H6S53E, Gm20522, Prrc2a, Gm17705, Mir6973a, Lta, Mir6974, Atp6v1g2,
Nfkbil1, Ddx39b, Gm22589, Gm52987, Ier3, Mdc1, Ppp1r18, ENSMUSG00000087443, Mir1894, Gnl1, ENSMUSG00000092368, ENSMUSG00000092317, Trim39, Gm20454, Polr1has, Polr1h, H2-M6-ps, Or2h2c, ENSMUSG00000106106, Crisp1, Cd2ap, Tnfrsf21, ENSMUSG00000089849, Runx2, Aars2
